Organism: Homo sapiens
Source: DisGeNET, all sources
Class: Neoplastic Process

Score below 0.1, mostly text-mined (6):
EWSR1 FLI1 CD99 ERG FGF2 SCG2

Disease: Askin's tumor
UMLS: C0877849
